Organism: Schizosaccharomyces pombe
Source: Gene Ontology annotations
Aspect: biological process
Evidence codes: IBA biological aspect of ancestor

Genes annotated directly (1):
- fim1 (fimbrin): involved in, IBA

GO term: actin filament network formation
The assembly of a network of actin filaments; actin filaments on different axes and with differing orientations are crosslinked together to form a mesh of filaments.
Identifier: GO:0051639
Synonyms: actin gel biosynthesis; actin gel formation
Parent terms: is a actin filament organization
